Organism: Caenorhabditis elegans
Source: WormEnrichr library GO Biological Process 2018
Set type: genes annotated to a Gene Ontology biological process

Genes (31):
air-1, air-2, cki-1, cki-2, cpg-1, cpg-2, cya-1, cya-2, cyb-1, cyb-2.1, cyb-2.2, cyb-3, cyd-1, cye-1, daf-16, dsh-1, dsh-2, gsk-3, kin-19, mig-14, mig-5, mom-1, mom-5, pam-1, T12C9.7,
T12E12.6, T16G12.1, tba-1, tba-2, W05G11.2, Y67D8C.9

Gene set: regulation of cell cycle process (GO:0010564)
